# patchouli alcohol

Organism: Homo sapiens
Source: Harmonizome dataset CTD Gene-Chemical Interactions
Set type: chemical
Association: gene-chemical associations by manual literature curation
Measurement: association by literature curation

A carbotricyclic compound and sesquiterpenoid tertiary alcohol that is tricyclo[5.3.1.0(3,8)]undecan-3-ol which is substituted at positions 2, 2, 6 and 8 by methyl groups (the 1R,3R,6S,7S,8S-diastereoisomer). (Chemical Entities of Biological Interest Ontology, CHEBI_7940)

Genes (9):
- CAT (catalase)
- IL10 (interleukin 10)
- IL6 (interleukin 6)
- MAPK1 (mitogen-activated protein kinase 1)
- MAPK3 (mitogen-activated protein kinase 3)
- NFKBIA (NFKB inhibitor alpha)
- NOS2 (nitric oxide synthase 2)
- RELA (RELA proto-oncogene, NF-kB subunit)
- TNF (tumor necrosis factor)

Link: http://ctdbase.org/detail.go?type=chem&acc=C052983
